Organism: Mus musculus
Source: singleCellBase
Tissue: Lung

Markers, PMID 28886382 (1):
- Des (desmin)

Markers, PMID 32059772 (1):
Cspg4

Markers, PMID 32461220 (1):
Pdgfrb

Cell type: Pericytes, Lung
Subtypes: Pericyte-like cells
Papers: Distinct Mesenchymal Lineages and Niches Promote Epithelial Self-Renewal and Myofibrogenesis in the Lung | Epithelial Vegfa Specifies a Distinct Endothelial Population in the Mouse Lung | Quantitative single-cell interactomes in normal and virus-infected Mouse lungs
